Organism: Homo sapiens
Source: Gene Ontology annotations
Aspect: biological process
Evidence codes: IBA biological aspect of ancestor; IC inferred by curator; IDA direct assay; IEA electronic annotation; IEP expression pattern; IMP mutant phenotype; ISS sequence or structural similarity; NAS non-traceable author statement; TAS traceable author statement

Genes annotated directly (108):
- ACTA2 (actin alpha 2, smooth muscle): involved in, IEP PMID:16548883
- ADAR (adenosine deaminase RNA specific): involved in, IMP PMID:15858013
- AP1S1 (adaptor related protein complex 1 subunit sigma 1): involved in, IEP PMID:16548883
- APOB (apolipoprotein B): involved in, IEP PMID:16548883
- AUP1 (AUP1 lipid droplet regulating VLDL assembly factor): involved in, IMP PMID:29902443
- BANF1 (barrier to autointegration nuclear assembly factor 1): involved in, TAS PMID:9465049
- BATF3 (basic leucine zipper ATF-like transcription factor 3): involved in, ISS; IEA
- BCL3 (BCL3 transcription coactivator): involved in, IDA PMID:16306601
- BST2 (bone marrow stromal cell antigen 2): involved in, IDA PMID:19036818; IDA PMID:20686043; IDA PMID:20943977
- BTBD17 (BTB domain containing 17): involved in, ISS
- CCL11 (C-C motif chemokine ligand 11): involved in, TAS PMID:9558100
- CCL19 (C-C motif chemokine ligand 19): involved in, TAS PMID:9153236
- CCL22 (C-C motif chemokine ligand 22): involved in, TAS PMID:9381181
- CCL4 (C-C motif chemokine ligand 4): involved in, TAS PMID:9743377
- CCL5 (C-C motif chemokine ligand 5): involved in, TAS PMID:10488085
- CCL8 (C-C motif chemokine ligand 8): involved in, TAS PMID:9468473
- CCT5 (chaperonin containing TCP1 subunit 5): involved in, IEP PMID:16548883
- CDK6 (cyclin dependent kinase 6): involved in, IEP PMID:16548883
- CFL1 (cofilin 1): involved in, IEP PMID:16548883
- CHRM2 (cholinergic receptor muscarinic 2): involved in, IEP PMID:16548883
- CHUK (component of inhibitor of nuclear factor kappa B kinase complex): involved in, TAS PMID:18626576
- CLU (clusterin): involved in, IEP PMID:16548883
- CREBZF (CREB/ATF bZIP transcription factor): involved in, IDA PMID:10871379
- CXCL12 (C-X-C motif chemokine ligand 12): involved in, TAS PMID:10772939
- CXCR4 (C-X-C motif chemokine receptor 4): involved in, TAS PMID:10583963
- DCLK1 (doublecortin like kinase 1): involved in, IEP PMID:16548883
- DDX3X (DEAD-box helicase 3 X-linked): involved in, IDA PMID:18636090
- DDX60 (DExD/H-box helicase 60): involved in, IDA PMID:21791617
- DHX58 (DExH-box helicase 58): involved in, ISS; IEA
- DUOX1 (dual oxidase 1): involved in, IEA
- DUOX2 (dual oxidase 2): involved in, IDA PMID:16111680; IEA
- EEF1G (eukaryotic translation elongation factor 1 gamma): involved in, IEP PMID:16548883
- EIF2AK2 (eukaryotic translation initiation factor 2 alpha kinase 2): involved in, IMP PMID:19189853
- ENO1 (enolase 1): involved in, IEP PMID:16548883
- FGR (FGR proto-oncogene, Src family tyrosine kinase): involved in, TAS PMID:3003578
- FOSL1 (FOS like 1, AP-1 transcription factor subunit): involved in, TAS PMID:8230424
- FOXP3 (forkhead box P3): involved in, IEP PMID:20583921
- GATA3 (GATA binding protein 3): involved in, IEP PMID:20583921
- GTF2F1 (general transcription factor IIF subunit 1): involved in, IEP PMID:16548883
- HMGA2 (high mobility group AT-hook 2): involved in, IEP PMID:17005673
- HNRNPUL1 (heterogeneous nuclear ribonucleoprotein U like 1): involved in, TAS PMID:9733834
- HSPB1 (heat shock protein family B (small) member 1): involved in, IEP PMID:16548883
- HYAL1 (hyaluronidase 1): involved in, IDA in interaction with taxon 11746 PMID:11296287; IEA
- HYAL2 (hyaluronidase 2): involved in, IDA in interaction with taxon 11746 PMID:11296287; IDA (occurs in bronchial epithelial cell) in interaction with taxon 11746 PMID:12676986; IEA
- HYAL3 (hyaluronidase 3): involved in, IDA in interaction with taxon 11746 PMID:11296287; IEA
- IFI44 (interferon induced protein 44): involved in, TAS PMID:7925411; IEA
- IFI44L (interferon induced protein 44 like): involved in, IEA
- IFIH1 (interferon induced with helicase C domain 1): involved in, TAS PMID:21616437; IDA in interaction with taxon 2697049 PMID:33727702; IEA
- IFIT1 (interferon induced protein with tetratricopeptide repeats 1): involved in, IDA PMID:19416887; IMP PMID:21642987
- IFIT2 (interferon induced protein with tetratricopeptide repeats 2): involved in, IDA PMID:19416887; IMP PMID:21642987
- IFIT3 (interferon induced protein with tetratricopeptide repeats 3): involved in, IMP PMID:21642987
- IFITM1 (interferon induced transmembrane protein 1): involved in, IDA PMID:21253575; IDA PMID:22479637
- IFITM2 (interferon induced transmembrane protein 2): involved in, IDA PMID:20943977; IDA PMID:21253575; IDA PMID:22479637
- IFITM3 (interferon induced transmembrane protein 3): involved in, IDA PMID:20943977; IDA PMID:21253575; IDA PMID:22479637
- IFNA17 (interferon alpha 17): involved in, TAS PMID:3891272
- IFNA4 (interferon alpha 4): involved in, TAS PMID:3891272
- IFNA7 (interferon alpha 7): involved in, TAS PMID:2995168
- IFNAR1 (interferon alpha and beta receptor subunit 1): involved in, TAS PMID:2153461
- IFNAR2 (interferon alpha and beta receptor subunit 2): involved in, TAS PMID:7588638
- IFNB1 (interferon beta 1): involved in, NAS PMID:12120696
- IFNG (interferon gamma): acts upstream of or within, IDA PMID:16280321
- IFNGR1 (interferon gamma receptor 1): involved in, TAS PMID:2954953; IEA
- IFNGR2 (interferon gamma receptor 2): involved in, TAS PMID:8124716
- IFNK (interferon kappa): involved in, IEP PMID:11514542
- IFNW1 (interferon omega 1): involved in, TAS PMID:1647209
- IKBKB (inhibitor of nuclear factor kappa B kinase subunit beta): involved in, TAS PMID:18626576
- IKBKG (inhibitor of nuclear factor kappa B kinase regulatory subunit gamma): involved in, TAS PMID:18626576
- IL12A (interleukin 12A): involved in, IEP PMID:16548883
- IL17RA (interleukin 17 receptor A): involved in, IDA in interaction with taxon 2697049 PMID:33723527; IEA
- IRAK3 (interleukin 1 receptor associated kinase 3): involved in, IC PMID:12150927; IEA
- IRF7 (interferon regulatory factor 7): involved in, TAS in interaction with taxon 10376 PMID:21490621; TAS PMID:9786932
- ISG15 (ISG15 ubiquitin like modifier): involved in, IEP in interaction with taxon 12461 PMID:28724761; IDA PMID:33727702
- ISG20 (interferon stimulated exonuclease gene 20): involved in, IDA PMID:12594219
- IVNS1ABP: involved in, IMP PMID:23825951; TAS PMID:9696811
- LAMTOR5 (late endosomal/lysosomal adaptor, MAPK and MTOR activator 5): involved in, TAS PMID:9499022
- LILRB1 (leukocyte immunoglobulin like receptor B1): involved in, IDA PMID:17869268; IDA PMID:18094328; IDA PMID:9285411
- MST1R (macrophage stimulating 1 receptor): involved in, IDA (occurs in bronchial epithelial cell) in interaction with taxon 11746 PMID:12676986; IEA
- MX1 (MX dynamin like GTPase 1): involved in, IMP PMID:15047845
- MX2 (MX dynamin like GTPase 2): involved in, IDA PMID:24048477
- NLRP3 (NLR family pyrin domain containing 3): involved in, IEA
- NMI (N-myc and STAT interactor): involved in, ISS; IEA
- NPC2 (NPC intracellular cholesterol transporter 2): involved in, IEP PMID:16548883
- OAS1 (2'-5'-oligoadenylate synthetase 1): involved in, IDA PMID:18931074; IEA
- OAS2 (2'-5'-oligoadenylate synthetase 2): involved in, TAS PMID:21142819; IEA
- OAS3 (2'-5'-oligoadenylate synthetase 3): involved in, IDA PMID:19056102; IEA
- OASL (2'-5'-oligoadenylate synthetase like): involved in, IDA PMID:18931074; IDA PMID:20074559; IEA
- ODC1 (ornithine decarboxylase 1): involved in, IEP PMID:16548883
- PIM2 (Pim-2 proto-oncogene, serine/threonine kinase): involved in, IEP PMID:16548883
- PRKRA (protein activator of interferon induced protein kinase EIF2AK2): involved in, TAS PMID:9687506
- PSMA2 (proteasome 20S subunit alpha 2): involved in, IEP PMID:16548883
- RIGI (RNA sensor RIG-I): involved in, TAS PMID:21616437; IEA
- RPS15A (ribosomal protein S15a): involved in, IDA PMID:15108328
- RSAD2 (radical S-adenosyl methionine domain containing 2): involved in, IDA PMID:21957124; IEA
- SAP30BP (SAP30 binding protein): involved in, IEP in interaction with taxon 10298 PMID:15496587
- SEC11A (SEC11 homolog A, signal peptidase complex subunit): involved in, TAS
- SMPD1 (sphingomyelin phosphodiesterase 1): involved in, IDA PMID:22573858
- STMN1 (stathmin 1): involved in, IEP PMID:16548883
- TBK1 (TANK binding kinase 1): involved in, TAS PMID:21042276
- TBX21 (T-box transcription factor 21): involved in, IEP PMID:20583921
- TLR8 (toll like receptor 8): involved in, IDA PMID:12032557
- TNF (tumor necrosis factor): involved in, IDA PMID:10490959
- TNFSF4 (TNF superfamily member 4): involved in, ISS
- TPT1 (tumor protein, translationally-controlled 1): involved in, IEP PMID:16548883
- TRIM22 (tripartite motif containing 22): involved in, TAS PMID:7797467
- URI1 (URI1 prefoldin like chaperone): involved in, IMP PMID:9819440
- XCL1 (X-C motif chemokine ligand 1): involved in, IDA PMID:14734774
- YJU2B (YJU2 splicing factor homolog B): involved in, IEP PMID:3203696
- ZC3HAV1 (zinc finger CCCH-type containing, antiviral 1): involved in, IDA PMID:21876179; IBA

Further genes annotated to more specific terms (239):
NMBR, SHFL, GSDME, TRIM41, TRAF3IP3, ZMYND11, ZBP1, RNASE6, TRIM10, IL6, NFKB1, TRIM65, MIR302A, TRIM28, NLRC5, APOBEC3D, PBLD, DDX56, MAVS, IFNA21, MIR21, NCBP3, ACOD1, NFKBIZ, IFNA10,
TRIM8, VWCE, ARF1, SETD2, CD207, APOBEC3C, C9JQL5, RELA, TRIM56, USP44, MIR130A, GBP2, IFNA16, APOBEC3H, NDUFAF4, BCL2, HERC5, PHB1, AGBL5, TLR7, IRF3, OPRK1, ATF2, CASP1, MYO1F,
ABCC9, APOBEC3B, TRIM62, SMARCA5, RTP4, DDX60L, TRIM15, PENK, IFNA8, TRIM59, RPSA, IFI6, NCBP1, ATG16L1, F2RL1, MIR29B1, MORC3, AICDA, PLA2G10, APOBEC3F, USP20, KAT2A, IRF1, DDIT4, RNASEL,
TRIM32, STAT2, IRF5, TRIM52, ZCCHC3, PDE12, BAX, EXOSC4, SKP2, CALR, MAPK11, HIF1A, MIR141, AZU1, PPARA, STAT1, MAP3K14, IFNA14, AGBL4, SLFN11, FCN3, TRIM27, PYCARD, TRIM25, DUS2,
IFNA5, USP29, TBKBP1, MID2, IFNA2, HERC6, TRIM6, TRIM11, DHX16, UBL7, OTUD4, TLR3, IFI27, RRP1B, AIMP1, ATAD3A, MIR675, RNF135, ZC3H12A, BNIP3, IFNLR1, RAB2B, IFIT1B, AIM2, TMEM120A,
RIPK3, MLKL, SERINC3, LGALS9, UAP1, CLPB, ZDHHC1, MIR30C1, IFNA6, GBP5, IFNL2, IFIT5, HDAC6, CARD8, ZDHHC11B, RIOK3, PLSCR1, PMAIP1, USP18, RNASE2, DHX15, IRF2, SERINC5, NLRP9, MARCHF2,
PTPRC, TTC4, SAMHD1, ZDHHC11, TRIM26, BCL2L1, FADD, NLRP6, BNIP3L, RNF185, PRF1, NT5C3A, TRIM13, IFNL1, SENP7, MIR146A, POU2AF1, TRIM21, MAPK14, TRIM31, UBE2N, IRGM, POU2F2, PHB2, GARIN5A,
TRIM35, EIF5A, MMP12, LGALS8, SFTPD, TRAF3, NMB, EXOSC5, AZI2, TRIM5, TGFB1, TLR9, LYST, H19, IFI16, MYD88, MOV10, CXCL10, IFNE, CXADR, GLI2, CGAS, DHX35, USP7, NLRP1,
CNOT7, SMAD3, GBP7, IKBKE, NCK1, TANK, TRIM7, VAPB, CHMP3, PQBP1, IL21, IL10RB, TLR2, SLFN13, HSP90AA1, FMR1, SYK, IL10RA, MIR26B, G3BP1, STING1, APOBEC3G, PML, MICA, TRAF6,
ATG7, MBL2, USP27X, TRIM14, PYDC5, BPIFA1, IFNL3, AKAP1, UBE2W, ZNFX1, APOBEC3A, TOMM70, MIR758, IFNL4

GO term: response to virus
Any process that results in a change in state or activity of a cell or an organism (in terms of movement, secretion, enzyme production, gene expression, etc.) as a result of a stimulus from a virus.
Identifier: GO:0009615
Synonyms: response to viruses
Parent terms: is a response to other organism
Child terms with annotated genes: detection of virus (4); defense response to virus (227); cellular response to virus (83)
